slc3a1
Homo sapiens, Harmonizome dataset GeneRIF Biological Term Annotations

solute carrier family 3 (amino acid transporter heavy chain), member 1. This gene encodes a type II membrane glycoprotein which is one of the components of the renal amino acid transporter which transports neutral and basic amino acids in the renal tubule and intestinal tract. Mutations and deletions in this gene are associated with cystinuria. Alternatively spliced transcript variants have been described, but their biological validity has not been determined. [provided by RefSeq, Jul 2008] (NCBI Entrez Gene Database, 6519)

Set type: biological term
Association: gene-biological term associations from literature-supported statements describing functions of genes
Measurement: association by literature curation

Genes (3):
PREPL, SLC3A1, SLC7A9
